# ZNF41 (zinc finger protein 41)

Organism: Homo sapiens
Source: ChEA3 tissue library, innate immunity
Content: genes co-expressed with the factor in samples of this tissue

Co-expressed genes (300):
RP11-288G3.4, RP11-493E3.1, CYCSP38, ATP6V1G1P6, RP11-497J7.2, RP11-51L5.3, CYCSP1, RP1-128O3.5, RP1-19N1.1, AC092106.2, TXNL1P1, AC092638.2, CYCSP48, RP13-483F6.2, OR10G3, CTD-2301A4.1, METTL24, RP11-758G22.1, RP11-104C4.6, RP11-133L14.2, FCF1P5, RP1-138B7.4, ADIPOR1P2, RP11-613G13.1, CYCSP27,
MTND4LP5, AC012066.1, RP11-118D22.3, RPL34P1, PGPEP1L, GPR142, RP11-422P24.9, ARF4P4, CH17-39B16.2, AC096775.2, RP11-509P12.1, GHRL, AC093698.1, RP11-404K5.1, SEPTIN12, AC114776.1, PKMP3, RP1-152L7.9, COX6B1P1, DAZAP2P1, NPM1P41, SPAG11B, RAP1BP3, PGAM1P12, RP11-697E2.9,
RPS4XP15, RP11-804H8.5, RPL22P11, RPL30P7, RP11-696L21.2, RP11-264F23.1, RP3-406A7.3, RPL31P7, RP5-890O15.3, ANKRD65, RP1-95L4.3, ZNF799, ALOX15P2, RP11-366L18.1, DRC2, RP11-339A7.1, RP11-291L19.1, RP11-274B18.3, COG5, RPL29P12, RPS2P52, RPS4XP16, RPL35P4, PPIAP25, AC010878.3,
AC005255.3, HNRNPA1P11, SPACA7, ENPP3, AC114755.4, TPTE2P6, OR6M1, CCNJP2, NUDT17, RP1-72A23.3, AC005154.8, FAM133CP, AC013439.4, XPNPEP2, CTD-2267D19.4, AC006014.8, CTC-448F2.3, UBBP3, ADAMTS7P1, RP11-490K7.4, CLDN9, RP11-165H4.2, AC104076.2, AC005488.11, ACER1,
RP11-43D4.2, GAB3, RP11-366M4.11, RP11-402P6.15, RPS3AP50, SERPINB11, AC055733.1, TRIM74, ARHGAP19-SLIT1, RP11-618N24.1, RP11-111F16.2, HERC2P10, PPIAP30, RP11-678D18.1, HSPE1P10, PPIAP29, HNRNPA1P34, RP11-109P14.8, HNRNPA1P47, WASH4P, RPL7P12, ESRP1, GAPDHP64, SLC25A3P2, ZFP92,
COX10, FAR2P3, UBL5P2, INCA1, PRR29, RPS19P1, HMGB1P35, DUXAP7, RP11-140L24.3, RPS2P32, CAVIN2, ARMC2, CD1C, TMEM233, RPL10P14, PKIB, RP11-432N13.2, ABCG5, SPDYE20P, RP11-51F16.8, CH17-78J1.1, ARSL, RP11-321C24.4, LRRC41, EEF1GP5,
GLYATL1P1, CTD-2290C23.2, ADAM1B, RP11-312J18.3, RP11-141P6.1, BNIP3P37, KNG1, CCDC60, AC004951.5, RP11-295P9.2, RPS3AP29, ZNF443, SSX1, CALM2P3, FOLR1, RP11-52B19.10, AC007163.1, GOT2P2, RP11-24M17.3, PRORY, PLA2G4F, MCCC1, TMCO2, TRIM50, MTND6P18,
AIRIM, ZCWPW1, RPL31P61, ATP5F1AP3, KRTAP9-6, ZNF575, RP11-290L7.5, ARMC1, MYNN, RNF123, C5orf22, PSMC1P2, YTHDF2, PKD1L3, FAR1P1, SEC14L1P1, FTOP1, AC090602.2, RP11-63E16.1, MTCO1P24, FANCD2OS, CYP2W1, RP11-369G6.2, CAT, PPIAL4E,
KBTBD3, RP11-460G11.2, RPL7AP4, FKBP6, IMMT, RP11-1070B7.3, PRKAG1, GIPR, SPATA3, AC092106.1, RP11-467J12.4, ZNF680, CYCSP52, FBXO8, C8orf74, MRM2, CTB-88F18.3, RP11-810O3.2, RPL12P13, RPL15P1, FAM238B, RP11-641C17.1, RP11-1012A1.7, SH2D6, RP11-318G8.2,
LDHBP1, CTC-539A10.7, MSH3, CNKSR1, RP11-307L3.2, MRPL58, SYNGR3, FNBP1P1, RP11-481K9.4, ZNF789, CPPED1, NLRP2, KDM5A, RP11-325E5.4, CTC-281F24.3, C2orf42, RP3-445O10.1, ESRP2, SERAC1, RP11-142C4.5, RPH3AL, SOCS5P4, CDHR4, CTD-2245F17.3, FAM228A,
AC005176.2, PDE5A, FTCDNL1, AC015977.5, AC105339.1, SEPTIN7P9, PRMT6, USP9YP3, MEF2B, POLE3, CLDN16, MUSTN1, SSR1, AARS2, TAGLN2P1, PLPP6, ZNF875, RP11-7D5.2, CIAPIN1, RP11-166B2.1, CLCN5, RP11-214N16.2, PDCD6IPP1, CFAP418, RPL24P8,
FARS2, POTEH, VSX1, RP4-777O23.3, PUDP, RP11-260N14.1, COX11, RP11-64K12.1, RASA4DP, AL022067.1, HPSE2, ENDOV, XRCC1, POGK, COPZ1, MRPL53P1, BRDT, CCDC83, OVCH2, RAET1K, RP11-486A14.1, CBX3P2, RIOK2, ZBTB14, RPL15P18
